Organism: Nakaseomyces glabratus CBS 138
Source: Gene Ontology annotations
Aspect: biological process
Evidence codes: IEA electronic annotation

Genes annotated directly (1):
- HSC82 (Hsp90 family chaperone HSC82): acts upstream of or within, IEA

GO term: negative regulation of filamentous growth
Any process that decreases the frequency, rate or extent of the process in which a multicellular organism or a group of unicellular organisms grow in a threadlike, filamentous shape.
Identifier: GO:0060258
Parent terms: is a regulation of filamentous growth; is a negative regulation of growth
Regulates: negatively regulates filamentous growth
